Curated Gene Ontology annotations of one organism
Evidence codes: ISS sequence or structural similarity

extracellular region (cellular component, GO:0005576)
- B5L5P4 (Supwaprin-d): located in, ISS
- B5KGY9 (Supwaprin-a): located in, ISS
- B5L5P2 (Supwaprin-b): located in, ISS
- B5L5P3 (Supwaprin-c): located in, ISS

mitochondrial inner membrane (cellular component, GO:0005743)
- MT-CYB (Cytochrome b): located in, ISS

venom-mediated disruption of cell wall in another organism (biological process, GO:0044278)
- B5L5P4: involved in, ISS
- B5KGY9: involved in, ISS
- B5L5P2: involved in, ISS
- B5L5P3: involved in, ISS

Organism: Austrelaps superbus
